Organism: Homo sapiens
Source: Harmonizome dataset GO Cellular Component Annotations 2023
Set type: cellular component
Association: gene-cellular component associations from curated gene annotations
Measurement: association by literature curation

Genes (10):
- CHMP1A (charged multivesicular body protein 1A)
- CHMP1B (charged multivesicular body protein 1B)
- CHMP2A (charged multivesicular body protein 2A)
- CHMP2B (charged multivesicular body protein 2B)
- CHMP3 (charged multivesicular body protein 3)
- CHMP4A (charged multivesicular body protein 4A)
- CHMP4C (charged multivesicular body protein 4C)
- CHMP5 (charged multivesicular body protein 5)
- CHMP6 (charged multivesicular body protein 6)
- CHMP7 (charged multivesicular body protein 7)

Gene set: amphisome membrane
Link: http://amigo.geneontology.org/amigo/term/GO:1904930
